Organism: Homo sapiens
Source: Enrichr library Azimuth 2023
Set type: marker genes of a cell type
Resource: https://azimuth.hubmapconsortium.org/

Genes (9):
- ITGAL (integrin subunit alpha L)
- AOAH (acyloxyacyl hydrolase)
- ZEB2 (zinc finger E-box binding homeobox 2)
- MYO1F (myosin IF)
- TBXAS1 (thromboxane A synthase 1)
- SMAP2 (small ArfGAP2)
- DOCK2 (dedicator of cytokinesis 2)
- IRAK3 (interleukin 1 receptor associated kinase 3)
- ADGRE2 (adhesion G protein-coupled receptor E2)

Set: Kidney-L2-Non-classical Monocyte
